Organism: Mus musculus
Source: Mouse Genome Informatics, Mammalian Phenotype annotations of single-gene genotypes

Genes whose perturbation gives this phenotype (18):
- Bmper (BMP-binding endothelial regulator): Bmper<tm1Emdr>/Bmper<tm1Emdr> PMID:18789316
- Cbs (cystathionine beta-synthase): Cbs<tm1Unc>/Cbs<tm1Unc> PMID:15622513
- Cep57 (centrosomal protein 57): Cep57<em1Jvd>/Cep57<em1Jvd> PMID:30035751
- Dym (dymeclin): Dym<Gt(GTR1.3)1Rul>/Dym<Gt(GTR1.3)1Rul> PMID:18852472
- Fgfr3 (fibroblast growth factor receptor 3): Fgfr3<tm3.1Cxd>/Fgfr3<tm3.1Cxd> PMID:10587515
- Ggt1 (gamma-glutamyltransferase 1): Ggt1<dwg>/Ggt1<dwg> PMID:19760322
- Gpr87 (G protein-coupled receptor 87): Gpr87<tm1Lex>/Gpr87<tm1Lex>
- Hdac2 (histone deacetylase 2): Hdac2<Gt(W035F03)Joe>/Hdac2<Gt(W035F03)Joe> PMID:17909008
- Irf6 (interferon regulatory factor 6): Irf6<Gt(OST398253)Lex>/Irf6<Gt(OST398253)Lex> PMID:17041601
- Jsr (jumbled spine and ribs): Jsr/Jsr<+> PMID:10051313
- Lbx1 (ladybird homeobox 1): Lbx1<em1Mwil>/Lbx1<em1Mwil> PMID:34906895
- Nedd4 (neural precursor cell expressed, developmentally down-regulated 4): Nedd4<Gt(XA209)Byg>/Nedd4<Gt(XA209)Byg> PMID:24080509
- Nkx3-2 (NK3 homeobox 2): Nkx3-2<tm1.1Tlu>/Nkx3-2<tm1.1Tlu> PMID:10572046; Nkx3-2<tm1Tlu>/Nkx3-2<tm1Tlu> PMID:10572046
- Phex (phosphate regulating endopeptidase homolog, X-linked): Phex<m1Jrt>/Phex<+> PMID:22573557
- Pofut1 (protein O-fucosyltransferase 1): Pofut1<cax>/Pofut1<cax> PMID:19161597
- Prkg2 (protein kinase, cGMP-dependent, type II): Prkg2<tm1Pfe>/Prkg2<tm1Pfe> PMID:8953039
- Rps6ka3 (ribosomal protein S6 kinase A3): Rps6ka3<tm1.1Kry>/Rps6ka3<tm1.1Kry> PMID:15109498; Rps6ka3<tm1.1Kry>/Rps6ka3<+> PMID:15109498; Rps6ka3<tm1.1Kry>/Y PMID:15109498
- Wnt5a (WNT family member 5A): Wnt5a<tm1Amc>/Wnt5a<tm1Amc> PMID:10021340

Phenotype: small vertebrae
reduced size of the bony segments of the spinal column
Identifier: MP:0004610
Synonyms: decreased vertebrae size; reduced vertebrae size
Parent terms: is a abnormal vertebrae morphology
